# ARGFX (arginine-fifty homeobox)

Organism: Homo sapiens
Source: ChEA3 tissue library, heart
Content: genes co-expressed with the factor in samples of this tissue

Co-expressed genes (300):
ARGFXP1 MARCKSL1P2 CCL16 RP11-424I3.1 SULT1C2 AC110602.1 NXPE1 GPR137C RP11-315D13.1 ALDH8A1 CRELD2 RP11-603K19.1 RP11-144M17.1 IQCJ RP4-597J3.1 RP1-159A19.3 ADGRD2 AP000857.2 MYH4 AC005086.3 SEC22A RP11-631M6.3 ASAH2B YES1P1 HSPD1P11
RP11-415D17.1 NRSN1 RP11-423E7.1 PATE2 PPEF2 AC010886.2 RTCA AC006461.2 AC000367.1 PNPT1P1 BTF3L4P4 EDDM3CP SACS EPHA3 EIF1AD ANKRD30B PLA2G10 AL596220.1 RAB37 PCDH9 RP11-299A16.1 BMPR1AP1 AC016549.1 SERTAD4BP RPL12P24
RP11-320P11.1 CYCSP24 RP11-56H7.2 RP11-473O4.1 CTD-2110K23.1 CTB-159G17.4 XIRP2 NUGGC RP11-972L6.2 CCDC7 EPPIN GSTM3P2 HS3ST2 AC005477.1 ZNF90P3 ZBP1 RP11-351O1.4 PDLIM1P4 RP11-2J18.1 RP1-76C18.1 APOBEC4 HMGB3P9 RP11-384A12.1 DST RP11-229P13.2
AC068724.1 RP11-473P24.2 LRRTM2 TMEM14EP SAMD13 DMD DLG1 S1PR3 ZNF772 HMGB1P39 RP11-22B10.3 VPS50 LCLAT1 DDX10P1 NDUFAF4P4 GABRB1 RP11-15J10.8 RP11-123C21.2 ARHGAP5 ICA1L GPR18 RP11-160A9.3 AP004290.1 RP11-175B9.2 AK3P5
TPRXL RP11-673D15.9 RP11-549L6.2 RBM22P4 SNRPGP18 AC009967.3 RP4-593M8.1 RP11-9J18.1 RIMBP3 ILF2P1 LHFPL5 TAS2R30 RP11-329J18.4 ZNF268 USP29 RP11-1264N5.1 PABPC1P11 GDAP2 PRSS48 NUDT19P5 TRHR ZNF90P1 BLTP3B TATDN1P1 MYO9A
EEF1A1P32 PAG1 RGS17P1 ATP5PDP4 PRELID1P3 AC133644.3 GCNT1P3 CTD-2262B20.1 LY9 VPS13C PDHA1P1 SLC8A1 TEX55 POU5F2 DLG2 RNF138P1 RPL7L1P9 LAMA2 RP11-119H12.4 CTCFL ANKAR AKR1B15 RGS9 RP11-491H9.3 CDK4P1
LECT2 RP11-98J23.1 AL023806.1 PES1P2 RP11-749H20.3 RNF222 IQCF3 KLRC1 TMC2 ACOXL METTL25 RICTOR SCN7A AC073052.1 AP004289.2 RP11-10L12.2 KLRD1 RP11-176H8.1 COQ10BP2 SERPINA10 DPY19L1P1 MACF1 ADAM32 RP11-362F19.2 ZNF75BP
FPGT-TNNI3K FLJ42102 SPATA6L TRAPPC3L COX7CP1 CCSER1 RYKP1 DUTP7 RP11-317F20.2 LRRC53 NXNL2 OMG RP11-8L18.3 PTPDC1 LPP CYCSP38 HMGB1P41 GEMIN2 SNX13 AC068491.3 LNPEP CYP4F8 MAGEB10 CLDN20 DELEC1
RPL21P32 RP11-454F8.2 TIMM9P2 POGLUT2P1 SETP6 RP11-731D1.1 LINC02898 SHOC1 RP11-1021N1.1 OPHN1 AC023271.1 AL109923.1 CAMK2G SFMBT2 RP11-177N22.2 RP11-93L14.1 RP11-225N10.3 RP11-455G16.1 RP11-330C7.3 FAM151B RP11-709A23.2 CCDC122 FCRL5 TAS2R43 SETX
RP11-420A21.1 BIRC6 RP11-420K10.1 FEM1B SLC9C1 KIR3DX1 SYAP1 GS1-165B14.2 SUCLG2P4 MTND1P21 HTR3B RP11-108A14.2 OTUD6A OR7A19P LRRTM3 RP11-64D22.1 GPR52 SMARCE1P1 EFCAB6 PCDHA4 PLCG2 C5AR2 MARK2P8 FBXO15 AHNAK
RP11-328L11.1 KIAA0825 TTN PDE6A MAP3K2 PLA2G2D ZNF774 S100A11P2 CCDC144BP SUMO2P8 CHRM5 CTD-2179L22.1 RP11-608O8.2 ADGRE2 SHC4 KYNU STK33 TMPRSS12 AKIP1 RP11-74M13.4 MESTP1 AC006994.1 TEX35 ZNF805 AC018463.4
CCDC30 RAB5CP1 B3GALNT1P1 TPMTP2 ZNF208 PGBD2 TPH2 CHP2 POU5F1P5 HTN3 NBEAL1 METTL21AP1 ZNF283 CIBAR1P2 ARHGAP15 ZNF460 SERAC1 MTND2P12 RP11-107E21.1 RP11-211A18.1 RALGAPA1 RALGAPA1P1 RP11-508N12.3 AC096921.2 SLFN12L
